Allocyttus niger: curated Gene Ontology annotations
Source: UniProt-GOA
Evidence codes: ISS sequence or structural similarity

mitochondrial inner membrane (cellular component, GO:0005743)
- mt-cyb (Cytochrome b): located in, ISS
